Organism: Bos taurus
Source: Gene Ontology annotations
Aspect: cellular component
Evidence codes: IEA electronic annotation

Genes annotated directly (1):
- BRCA2 (BRCA2 DNA repair associated): part of, IEA

GO term: BRCA2-MAGE-D1 complex
A heterodimeric protein complex formed of BRCA2 and MAGE-D1; may mediate the synergistic activities of the two proteins in regulating cell growth.
Identifier: GO:0033593
Parent terms: is a intracellular protein-containing complex
